Set: eye photoreceptor cell differentiation
Species: Danio rerio
Database: FishEnrichr library Phenotype GeneRIF Predicted zscore
Set type: genes predicted for the term from their co-expression with genes already linked to it

Genes (74):
- bhlhe22 (basic helix-loop-helix family, member e22)
- cep72 (centrosomal protein 72)
- nr2e1 (nuclear receptor subfamily 2, group E, member 1)
- dmrt1 (doublesex and mab-3 related transcription factor 1)
- hmmr (hyaluronan mediated motility receptor)
- rbp3 (retinol binding protein 3)
- vsx1 (visual system homeobox 1 homolog, chx10-like)
- opn4.1 (opsin 4.1)
- gja10b (gap junction protein alpha 10 b)
- inaa (internexin neuronal intermediate filament protein, alpha a)
- crb2a (crumbs cell polarity complex component 2a)
- irx4a (iroquois homeobox 4a)
- prnpa (prion protein a (Kanno blood group))
- elovl4b (ELOVL fatty acid elongase 4b)
- chrna6 (cholinergic receptor, nicotinic, alpha 6)
- ndrg1b (N-myc downstream regulated 1b)
- hmx1 (H6 family homeobox 1)
- pax6b (paired box 6b)
- nusap1 (nucleolar and spindle associated protein 1)
- guca1ab.1 (guanylate cyclase activator 1Ab.1)
- lfng (LFNG O-fucosylpeptide 3-beta-N-acetylglucosaminyltransferase)
- unc119a1 (unc-119 lipid binding chaperone a1)
- jam3b (junctional adhesion molecule 3b)
- dla (deltaA)
- guca1c (guanylate cyclase activator 1C)
- thrb (thyroid hormone receptor beta)
- ndrg4 (NDRG family member 4)
- nme2a (NME/NM23 nucleoside diphosphate kinase 2a)
- hs3st3l (heparan sulfate (glucosamine) 3-O-sulfotransferase 3-like)
- six7 (SIX homeobox 7)
- fus (FUS DNA/RNA binding protein)
- opn1lw2 (opsin 1 (cone pigments), long-wave-sensitive, 2)
- crb1 (crumbs cell polarity complex component 1)
- mlc1 (modulator of VRAC current 1)
- cdh2 (cadherin 2, type 1, N-cadherin (neuronal))
- opn1sw2 (opsin 1 (cone pigments), short-wave-sensitive 2)
- nr2e3 (nuclear receptor subfamily 2, group E, member 3)
- rho (rhodopsin)
- pax6a (paired box 6a)
- fabp7a (fatty acid binding protein 7, brain, a)
- s1pr1 (sphingosine-1-phosphate receptor 1)
- foxj1a (forkhead box J1a)
- aspm (assembly factor for spindle microtubules)
- cdc14aa (cell division cycle 14Aa)
- cep290 (centrosomal protein 290)
- gbx2 (gastrulation brain homeobox 2)
- nrl (neural retina leucine zipper)
- tfap2a (transcription factor AP-2 alpha)
- gjd2b (gap junction protein delta 2b)
- ahi1 (Abelson helper integration site 1)
- rax (retina and anterior neural fold homeobox)
- vsx2 (visual system homeobox 2)
- rhol (rhodopsin, like)
- opn1lw1 (opsin 1 (cone pigments), long-wave-sensitive, 1)
- gnb5b (G protein subunit beta 5b)
- drc4 (dynein regulatory complex subunit 4)
- gatd3l (glutamine amidotransferase class 1 domain containing 3, like)
- inab (internexin neuronal intermediate filament protein, alpha b)
- grifin (galectin-related inter-fiber protein)
- bbs1 (Bardet-Biedl syndrome 1)
- nyx (nyctalopin)
- eno2 (enolase 2)
- itgb8 (integrin subunit beta 8)
- cfap53 (cilia and flagella associated protein 53)
- slc2a10 (solute carrier family 2 member 10)
- six3b (SIX homeobox 3b)
- slc17a7a (solute carrier family 17 member 7a)
- sycp1 (synaptonemal complex protein 1)
- six6b (SIX homeobox 6b)
- fezf2 (FEZ family zinc finger 2)
- irag2 (inositol 1,4,5-triphosphate receptor associated 2)
- sema6d (semaphorin 6D)
- daw1 (dynein assembly factor with WD repeats 1)
- piwil1 (piwi-like RNA-mediated gene silencing 1)
